Aspergillus fumigatus: curated Gene Ontology annotations
Source: UniProt-GOA
Evidence codes: EXP inferred from experiment; IDA direct assay; IGI genetic interaction; IMP mutant phenotype; IPI physical interaction; ISS sequence or structural similarity

2-methylcitrate synthase activity (molecular function, GO:0050440)
- mcsA (2-methylcitrate synthase, mitochondrial): enables, EXP PMID:16008561

UDP-galactopyranose mutase activity (molecular function, GO:0008767)
- glfA (UDP-galactopyranose mutase): enables, EXP PMID:25412209; enables, EXP PMID:22334662; enables, EXP PMID:23036087

chitosanase activity (molecular function, GO:0016977)
- csn (Endo-chitosanase): enables, IDA PMID:18842258; enables, IDA PMID:14723337

citrate synthase activity (molecular function, GO:0036440)
- mcsA: enables, EXP PMID:16008561

glucosylceramidase activity (molecular function, GO:0004348)
- egc1 (Glucosylceramidase): enables, EXP PMID:22072709

identical protein binding (molecular function, GO:0042802)
- Q9Y7F6 (Peptidyl-prolyl cis-trans isomerase): enables, IPI with UniProtKB:Q9Y7F6 PMID:16472738

methyltransferase activity (molecular function, GO:0008168)
- fgaMT (4-dimethylallyltryptophan N-methyltransferase): enables, IDA PMID:18678866

oxidoreductase activity, acting on the CH-OH group of donors, NAD or NADP as acceptor (molecular function, GO:0016616)
- fgaDH (Chanoclavine-I dehydrogenase): enables, IDA PMID:20039019

protein homodimerization activity (molecular function, GO:0042803)
- fgaMT: enables, IDA PMID:18678866

asexual sporulation resulting in formation of a cellular spore (biological process, GO:0043936)
- AfuflbB (BZIP transcription factor FlbB): acts upstream of or within, IMP PMID:20852021

cellular response to zinc ion starvation (biological process, GO:0034224)
- zrfC (ZIP Zinc transporter): involved in, IDA PMID:20038606

ergot alkaloid biosynthetic process (biological process, GO:0035837)
- fgaMT: involved in, IDA PMID:18678866
- fgaDH: involved in, IDA PMID:20039019

intracellular zinc ion homeostasis (biological process, GO:0006882)
- zrfC: involved in, IGI with SGD:S000003224 PMID:20038606; involved in, IMP PMID:20038606

propionate catabolic process (biological process, GO:0019543)
- mcsA: acts upstream of or within, IMP PMID:16008561

protein homotetramerization (biological process, GO:0051289)
- fgaDH: involved in, IDA PMID:20039019

verruculogen biosynthetic process (biological process, GO:1902181)
- ftmC (Tryprostatin B 6-hydroxylase ftmC): involved in, IDA PMID:19226505
- ftmH (12-alpha,13-alpha-dihydroxyfumitremorgin C prenyltransferase ftmH): involved in, IDA PMID:18683158
- ftmA (Nonribosomal peptide synthetase ftmA): involved in, IDA PMID:16755625
- ftmG (Fumitremorgin C monooxygenase ftmG): involved in, IDA PMID:19226505
- ftmE (Fumitremorgin C synthase ftmE): involved in, IDA PMID:19226505
- ftmF (Verruculogen synthase ftmF): involved in, IDA PMID:19763315
- ftmD (6-hydroxytryprostatin B O-methyltransferase ftmD): involved in, IDA PMID:23649274
- ftmB (Tryprostatin B synthase ftmB): involved in, IDA PMID:16000710

cell periphery (cellular component, GO:0071944)
- abr1 (Conidial pigment biosynthesis oxidase Abr1/brown 1): part of, IDA PMID:24123270

cell septum (cellular component, GO:0030428)
- chsE (Chitin synthase E): located in, ISS

cell tip (cellular component, GO:0051286)
- chsE: located in, ISS

extracellular region (cellular component, GO:0005576)
- phiA (Cell wall protein phiA): located in, ISS

fungal-type cell wall (cellular component, GO:0009277)
- MP1 (Cell wall mannoprotein 1): located in, IDA PMID:11682494; located in, IDA PMID:23584992

mitochondrial inner membrane (cellular component, GO:0005743)
- cob (Cytochrome b): located in, ISS
